# Neuromuscular Diseases

Organism: Homo sapiens
Source: Enrichr library DisGeNET
Set type: genes associated with a disease
Resource: https://www.disgenet.org

Genes (100):
ACSL4 ACTA1 ADGRG6 ANO5 APOE AR ATP7A ATXN1 BCL2 BEST1 BGN CACNA1D CAV3 CHAT CHCHD10 CHRND CLP1 COL15A1 COQ2 CSRP3 DAG1 DES DMD DMPK DNM2
DOK7 DYSF EIF3K EMD EPGN FBXL4 FGF21 FKRP FLNC FRG1 FST FXN GAA GFPT1 GJB1 GNE GOLGA2 HSD17B6 HSPB8 HTRA2 IGF1 JPH3 JSRP1 KHSRP KLC2
LAMA2 LMNA LRP4 MB MEF2A MEF2C MMP2 MMP9 MTM1 MYH2 NEB NEFL PABPN1 PKD1L2 PLA1A PLEC PNO1 POMT1 PTBP1 RBMS3 RENBP RIMS2 RPL3 RYR1 SCN4A
SELENON SLC7A10 SMN1 SMN2 SNRPN SNURF SOD1 SPEG SRRM2 STMN1 STRAP TCAP TFG TH TIMP1 TIMP2 TPI1 TRIP4 TRPV4 TRS-AGA2-3 TTN TXNRD1 USP14 VCP XK
